Organism: Schizosaccharomyces pombe
Source: Gene Ontology annotations
Aspect: cellular component
Evidence codes: EXP inferred from experiment; HDA high-throughput direct assay; IBA biological aspect of ancestor; IDA direct assay; IEA electronic annotation; ISO sequence orthology; ISS sequence or structural similarity

Genes annotated directly (218):
- aat1: is active in, HDA PMID:16823372; IDA PMID:20388730; IDA PMID:22194353; IDA PMID:23813957
- abc2: is active in, HDA PMID:16823372
- ade3: is active in, HDA PMID:16823372
- agp3: is active in, HDA PMID:16823372
- akr1: is active in, HDA PMID:16823372; IDA PMID:36650056
- alg6: is active in, HDA PMID:16823372
- amt1: is active in, HDA PMID:16823372
- anp1: is active in, HDA PMID:16823372; IDA PMID:32650974
- any1: is active in, IDA PMID:23813957
- apl2: is active in, IDA PMID:19624755
- apl4: is active in, HDA PMID:16823372; IDA PMID:19624755 | located in, IEA
- apm1: is active in, IDA PMID:15047861; IDA PMID:19624755
- app1: is active in, HDA PMID:16823372 | located in, IEA
- arf1: is active in, HDA PMID:16823372; IDA PMID:23457617 | located in, IEA
- atd1: is active in, HDA PMID:16823372
- atg24 (autophagy associated protein Atg24): is active in, HDA PMID:16823372
- aur1: is active in, HDA PMID:16823372
- bet1: is active in, HDA PMID:16823372
- bgs4: is active in, IDA PMID:25977474
- bos1: is active in, IBA | located in, IEA
- bst1: is active in, HDA PMID:16823372
- caf5: is active in, HDA PMID:16823372
- ccc2: is active in, HDA PMID:16823372 | located in, IEA
- cfr1: is active in, IDA PMID:16598689; IDA PMID:21113731 | located in, IEA
- cis4: is active in, IBA | located in, IEA
- clc1: is active in, HDA PMID:16823372
- cld1: is active in, HDA PMID:16823372
- cog5: is active in, HDA PMID:16823372
- cop1: is active in, HDA PMID:16823372
- cta5: is active in, IDA PMID:19168988
- ctl1: is active in, IDA PMID:23950735
- cyp4: is active in, HDA PMID:16823372
- dal51: is active in, HDA PMID:16823372 | located in, IEA
- dal52: is active in, HDA PMID:16823372 | located in, IEA
- dpe1 (dipeptidyl peptidase): is active in, HDA PMID:16823372
- emp46: is active in, HDA PMID:16823372 | located in, IEA
- emp70: is active in, HDA PMID:16823372
- ent3: is active in, HDA PMID:16823372
- erd2: is active in, HDA PMID:16823372
- erf2 (palmitoyltransferase Erf2): is active in, HDA PMID:16823372; IDA PMID:36650056; IBA
- erf4: is active in, IDA PMID:36650056
- erg26: is active in, HDA PMID:16823372
- erg31: is active in, HDA PMID:16823372
- erg32: is active in, HDA PMID:16823372
- erp2 (COPII-coated vesicle-associated protein Erp2/3/4): is active in, HDA PMID:16823372; IBA
- erp5: is active in, HDA PMID:16823372; IBA
- erv29 (cargo receptor protein): is active in, HDA PMID:16823372
- erv41: is active in, HDA PMID:16823372
- fet4: is active in, HDA PMID:16823372
- fip1: is active in, HDA PMID:16823372
- fmd2: is active in, HDA PMID:16823372 | located in, IEA
- ftp105: is active in, HDA PMID:16823372; HDA PMID:20838651 | located in, IEA
- gda1: is active in, IDA PMID:12686557; HDA PMID:16823372; IBA | located in, IEA
- gdt2: is active in, HDA PMID:16823372; IBA
- gea1: is active in, IDA PMID:23457617
- gga21: is active in, HDA PMID:16823372 | located in, IEA
- gga22 (adaptin): is active in, HDA PMID:16823372 | located in, IEA
- glo3: is active in, HDA PMID:16823372 | located in, IEA
- gma12: is active in, HDA PMID:16823372
- gmh1: is active in, HDA PMID:16823372
- gmh4: is active in, IDA PMID:33909078
- gmh5: is active in, IDA PMID:33909078
- gmh6: is active in, HDA PMID:16823372
- gos1: is active in, HDA PMID:16823372
- gpc1: is active in, HDA PMID:16823372
- gpp74: is active in, IDA PMID:32918581 | located in, IEA
- grx3: is active in, HDA PMID:16823372
- gst4: is active in, HDA PMID:16823372 | located in, IEA
- hse1 (ESCRT-0 subunit protein HSE1): is active in, HDA PMID:16823372
- imt1: is active in, HDA PMID:16823372 | located in, IEA
- imt2: is active in, HDA PMID:16823372 | located in, IEA
- imt3: is active in, HDA PMID:16823372 | located in, IEA
- isp4: is active in, IDA (existence overlaps cellular response to nitrogen levels) PMID:22226946
- isp6: is active in, HDA PMID:16823372
- ist1: is active in, HDA PMID:16823372 | located in, IEA
- itr1: is active in, HDA PMID:16823372
- kei1: is active in, HDA PMID:16823372
- krp1: is active in, HDA PMID:16823372; IDA PMID:19624755 | located in, IEA
- lcf2 (long-chain-fatty-acid-CoA ligase): is active in, HDA PMID:16823372 | located in, IEA
- liz1: is active in, HDA PMID:16823372
- lmb1: is active in, HDA PMID:16823372
- lnp1: is active in, HDA PMID:16823372
- lsb6: is active in, HDA PMID:16823372
- mam301: is active in, HDA PMID:16823372
- meu15 (protein meu15): is active in, HDA PMID:16823372
- meu17: is active in, HDA PMID:16823372
- meu29: is active in, HDA PMID:16823372
- meu31: is active in, HDA PMID:16823372
- mnn9: is active in, HDA PMID:16823372; IDA PMID:32650974
- mrl1: is active in, HDA PMID:16823372 | located in, IEA
- mug112: is active in, HDA PMID:16823372 | located in, IEA
- mug121: is active in, HDA PMID:16823372 | located in, IEA
- mug131: is active in, HDA PMID:16823372 | located in, IEA
- mug133: is active in, HDA PMID:16823372 | located in, IEA
- mug86: is active in, HDA PMID:16823372
- mvp1: is active in, HDA PMID:16823372
- nbr1: is active in, HDA PMID:16823372 | located in, IEA
- neo1: is active in, HDA PMID:16823372
- och1: is active in, IDA PMID:33536395
- omh1: is active in, IBA | located in, EXP PMID:16823372; EXP PMID:19054127; IEA
- otg1: is active in, HDA PMID:16823372; IDA PMID:22988247
- otg2: is active in, HDA PMID:16823372; IDA PMID:22988247 | located in, IEA
- otg3 (alpha-1,3-galactosyltransferase Otg3): is active in, IDA PMID:22988247
- pdi3: is active in, HDA PMID:16823372
- pdi5: is active in, HDA PMID:16823372
- pep7: is active in, HDA PMID:16823372
- pet1: is active in, HDA PMID:16823372; IDA PMID:25195688
- pet2: is active in, IDA PMID:25195688
- pet3: is active in, HDA PMID:16823372
- pfa3: is active in, HDA PMID:16823372; IBA
- pfa5: is active in, HDA PMID:16823372; IBA
- pho842: is active in, HDA PMID:16823372
- pho843: is active in, HDA PMID:16823372
- pik1: is active in, HDA PMID:16823372 | located in, IEA
- plb5: is active in, HDA PMID:16823372
- pma1: is active in, HDA PMID:16823372
- ppk13: is active in, HDA PMID:16823372; IBA | located in, IEA
- ppk3: is active in, HDA PMID:16823372 | located in, IEA
- psy1: is active in, HDA PMID:16823372
- pub1: is active in, HDA PMID:16823372; IDA PMID:23813957
- pun1: is active in, HDA PMID:16823372
- put4: located in, EXP PMID:16823372; IEA
- pvg1: is active in, HDA PMID:16823372; IDA PMID:25195688
- pvg3: is active in, IDA PMID:15173185; HDA PMID:16823372
- rbd2: is active in, HDA PMID:16823372 | located in, IEA
- rbd4: is active in, HDA PMID:16823372
- rcr1: is active in, HDA PMID:16823372
- rer1: is active in, IDA PMID:12631727; HDA PMID:16823372
- rga10: is active in, HDA PMID:16823372 | located in, IEA
- rga7: is active in, IDA PMID:25977474
- rnf13: is active in, HDA PMID:16823372
- sac12: is active in, HDA PMID:16823372; IDA PMID:23457617
- sec20: is active in, HDA PMID:16823372
- sec71: is active in, HDA PMID:16823372 | located in, ISS; IEA
- sft1: is active in, HDA PMID:16823372
- sft2: is active in, HDA PMID:16823372
- sip1 (Pof6-interacting protein Sip1 AP-1 accessory protein): is active in, HDA PMID:16823372; IBA | located in, IEA
- SPOM_SPAC11E3.10: is active in, HDA PMID:16823372; IBA
- SPOM_SPAC14C4.04: is active in, HDA PMID:16823372
- SPOM_SPAC14C4.07: is active in, HDA PMID:16823372
- SPOM_SPAC14C4.10C: is active in, HDA PMID:16823372
- SPOM_SPAC15A10.06: is active in, HDA PMID:16823372
- SPOM_SPAC1952.10C: is active in, HDA PMID:16823372
- SPOM_SPAC1B3.15C: is active in, HDA PMID:16823372
- SPOM_SPAC23D3.03C: is active in, HDA PMID:16823372
- SPOM_SPAC23D3.13C: is active in, HDA PMID:16823372
- SPOM_SPAC23H3.04: is active in, HDA PMID:16823372
- SPOM_SPAC23H4.13C: is active in, HDA PMID:16823372
- SPOM_SPAC25B8.08: is active in, HDA PMID:16823372 | located in, IEA
- SPOM_SPAC2E12.03C: is active in, HDA PMID:16823372
- SPOM_SPAC56E4.07: is active in, HDA PMID:16823372
- SPOM_SPAC56F8.12: is active in, HDA PMID:16823372
- SPOM_SPAC607.07C (uncharacterized protein): is active in, HDA PMID:16823372
- SPOM_SPAC6F6.13C: is active in, HDA PMID:16823372
- SPOM_SPAC750.02C: is active in, HDA PMID:16823372 | located in, IEA
- SPOM_SPAC824.09C: is active in, HDA PMID:16823372 | located in, IEA
- SPOM_SPAC869.03C (urea transporter): is active in, HDA PMID:16823372
- SPOM_SPAC9G1.07: is active in, HDA PMID:16823372 | located in, IEA
- SPOM_SPBC119.16C: is active in, HDA PMID:16823372
- SPOM_SPBC13G1.05: is active in, HDA PMID:16823372
- SPOM_SPBC14C8.15: is active in, HDA PMID:16823372 | located in, IEA
- SPOM_SPBC15C4.04C: located in, EXP PMID:16823372; IEA
- SPOM_SPBC16A3.02C: is active in, HDA PMID:16823372; IBA | located in, IEA
- SPOM_SPBC21B10.09: is active in, HDA PMID:16823372
- SPOM_SPBC25B2.03: is active in, HDA PMID:16823372
- SPOM_SPBC32F12.12C: is active in, HDA PMID:16823372
- SPOM_SPBC36.11: is active in, HDA PMID:16823372
- SPOM_SPBC405.03C: is active in, HDA PMID:16823372
- SPOM_SPBC577.11: is active in, HDA PMID:16823372 | located in, IEA
- SPOM_SPBC887.17: is active in, HDA PMID:16823372
- SPOM_SPBPB2B2.07C: is active in, HDA PMID:16823372 | located in, IEA
- SPOM_SPBPB2B2.16C (MFS family membrane transporter): located in, EXP PMID:16823372; IEA
- SPOM_SPCC126.08C: is active in, HDA PMID:16823372 | located in, IEA
- SPOM_SPCC1795.12C: is active in, HDA PMID:16823372
- SPOM_SPCC18.03 (shuttle craft like transcriptional regulator): is active in, HDA PMID:16823372 | located in, IEA
- SPOM_SPCC320.08 (transporter): is active in, HDA PMID:16823372
- SPOM_SPCC330.07C: is active in, HDA PMID:16823372 | located in, IEA
- SPOM_SPCC338.18: is active in, HDA PMID:16823372
- SPOM_SPCC550.08 (N-acetyltransferase): is active in, HDA PMID:16823372 | located in, IEA
- SPOM_SPCC569.05C: is active in, HDA PMID:16823372 | located in, IEA
- SPOM_SPCC569.06 (uncharacterized protein): is active in, HDA PMID:16823372
- SPOM_SPCC613.03: is active in, HDA PMID:16823372
- SPOM_SPCC757.11C (transporter): is active in, HDA PMID:16823372 | located in, IEA
- SPOM_SPCC965.13: is active in, HDA PMID:16823372 | located in, IEA
- sut1: is active in, HDA PMID:16823372
- swf1: is active in, HDA PMID:16823372; IBA
- syb1: is active in, HDA PMID:16823372
- sym1: is active in, HDA PMID:16823372
- tco1: is active in, HDA PMID:16823372
- tlg1: is active in, HDA PMID:16823372 | located in, IEA
- tlg2: is active in, HDA PMID:16823372 | located in, IEA
- tna1: is active in, HDA PMID:16823372 | located in, IEA
- trk1: is active in, HDA PMID:16823372
- trp1322: is active in, HDA PMID:16823372
- tts1: is active in, HDA PMID:16823372
- tvp15: is active in, HDA PMID:16823372
- tvp23: is active in, HDA PMID:16823372
- ubp5 (ubiquitin hydrolase Ubp5): is active in, HDA PMID:20838651
- ucp7: is active in, HDA PMID:16823372
- vac7: is active in, HDA PMID:16823372
- vac8 (protein Vac8): is active in, HDA PMID:16823372
- vas2: is active in, IDA PMID:19624755 | located in, IEA
- vps1: is active in, HDA PMID:16823372
- vps10 (vacuolar protein sorting receptor vps10): is active in, IDA PMID:16622069; IBA | located in, IEA
- vps36: is active in, HDA PMID:16823372 | located in, IEA
- vps52: is active in, HDA PMID:16823372 | located in, IEA
- vps54: is active in, HDA PMID:16823372 | located in, IEA
- vps55: is active in, HDA PMID:16823372
- vps66: is active in, HDA PMID:16823372
- vps68: is active in, HDA PMID:16823372
- vps8: is active in, HDA PMID:16823372 | located in, IEA
- vrg4: is active in, IDA PMID:19624755
- wtf11: is active in, HDA PMID:16823372
- wtf19: is active in, HDA PMID:16823372
- wtf23 (wtf meiotic drive antidote Wtf23;wtf meiotic drive poison Wtf23): is active in, HDA PMID:16823372
- xpa1: is active in, HDA PMID:16823372
- yip5 (Rab GTPase-binding protein): is active in, IBA | located in, IEA
- ynd1: is active in, IDA PMID:12686557; HDA PMID:16823372; IBA | located in, IEA

Genes annotated directly: is active in, IBA (29):
bsd1 btn1 cog1 emp24 erv25 gdt1 grh1 gyp1 ivn1 kha1 ksh1 mug109 mug89 omh2 omh3 omh4 omh5 omh6 pis1 rud3 ryh1 SPOM_SPAC26H5.07C SPOM_SPBC18A7.02C SPOM_SPBC19C7.11 vti1
yip3 ykt6 ypt1 ypt3

Genes annotated directly: located in, ISS; IEA (5):
apl6, aps3, apl5, sec72, apm3

Genes annotated directly: located in, IEA (24):
ayr1 bet3 bet5 dca7 dnf1 hrf1 kex1 spo14 SPOM_SPBC887.12 svf1 svp26 tmf1 trs120 trs20 trs23 trs31 trs8501 trs8502 vps1301 vps1302 vps38 vps5 vps51 vps53

Genes annotated directly: is active in, ISO (8):
arv1, dsc1, grp1, grp2, psg1, psg2, SPOM_SPBC18H10.05, SPOM_SPCC1322.09

Further genes annotated to more specific terms (84):
apl1, apl3, apm4, aps2, atg1802, atg9, bch1, bxi1, chc1, cog2, cog3, cog4, cog6, cog8, coy1, dop1, dsc2, dsc3, dsc4, erd1, erd101, erv14, erv46, fhn1, fsv1,
fur4, gmh2, gmh3, gms1, gms2, got1, hut1, knh2, lcb4, mug16, mug64, ncs1, pcl1, pdh1, per1, pga3, pkd2, pmr1, psd3, pvg2, pvg5, ret2, ret3, rgp1, ric1,
sac11, sar1, scp1, sec17, sec18, sec21, sec22, sec2302, sec231, sec24, sec26, sec27, sec28, sec73, sed5, sly1, snx3, SPOM_SPAC24H6.13, SPOM_SPAC644.13C, SPOM_SPBC1711.09C, SPOM_SPCC61.04C, SPOM_SPCC622.14, sre1, syt22, tca17,
thi7, trs130, trs33, trs65, uso1, vps45, yea4, yos1, zrg17

GO term: Golgi apparatus
A membrane-bound cytoplasmic organelle of the endomembrane system that further processes the core oligosaccharides (e.g. N-glycans) added to proteins in the endoplasmic reticulum and packages them into membrane-bound vesicles. The Golgi apparatus operates at the intersection of the secretory, lysosomal, and endocytic pathways.
Identifier: GO:0005794
Synonyms: Golgi complex
Parent terms: is a intracellular membrane-bounded organelle; part of cytoplasm; part of endomembrane system
Child terms with annotated genes: Golgi membrane (170); GARP complex (4); Golgi lumen (3); cis-Golgi network (17); COG complex (7); COPI vesicle coat (7); clathrin coat of trans-Golgi network vesicle (10); exomer complex (2); Ric1-Rgp1 guanyl-nucleotide exchange factor complex (2); inositol phosphoceramide synthase complex (2); Golgi apparatus subcompartment (52); TRAPPII protein complex (10); TRAPPIII protein complex (8)
